Transcription factor: ZGPAT (zinc finger CCCH-type and G-patch domain containing)
Species: Homo sapiens
Database: ChEA3 tissue library, heart
Content: genes co-expressed with the factor in samples of this tissue

Co-expressed genes (300):
DUSP15, RP11-93O17.2, C19orf48P, CLDND2, SUMO2P17, KRT20, AL358852.1, RP11-475E11.9, H4C15, HES5, GUCA2A, CEACAM7, SLC26A3, MUC2, MUC17, MTND2P5, RP11-468E2.6, ALPI, ZNF324B, ARIH2OS, REXO1L12P, FAM221B, SCRT1, RETN, CTD-2006C1.13,
TRIM40, TMIGD1, MRPL55, SETP5, RP11-729L2.2, CEACAM5, SCUBE2, CLCA1, AD000671.6, CA15P2, DNM1P28, AL022578.1, RP5-1092L12.2, RP11-178C3.8, CICP19, RP11-51L5.7, TMEM45B, ZNF628, C19orf73, RP4-559A3.7, RP11-290P14.2, RPL35P2, AQP8, RPL26P30, RP11-407P2.1,
H2AC25, SLC7A9, ADRB2, MTND5P12, RP4-569D19.5, RP11-108O10.8, SEPTIN1, CD69, MAGED4, IGHV4-59, HSPE1P19, H3C6, PUS1, LEKR1, WBP1, AC004158.1, RP13-395E19.4, C2CD4B, TPT1P4, CYB5D2, PIGR, RPS2P45, RP11-478C6.1, PROCA1, ADGRF3,
BIN2P2, AHSP, ELAVL3, RP11-467H10.1, SFXN5, H2AC17, ABCF3, KLF17, H3C10, LGALS4, CTD-2554C21.1, PGC, TAF1L, RANBP1, SEPTIN7P9, SAP18P2, RP11-673D15.8, TRAV38-1, AC005077.5, RP11-81M19.3, RNF5P1, ZNRF2P3, AC092066.6, RP1-102E24.9, MUC12,
NANOS2, BTF3P14, CT47A12, MRM3P1, MBD3L1, KB-1183D5.16, RP11-812E19.14, LONRF2P2, RP4-666O22.3, NLRP13, IGLCOR22-2, CYP2AC1P, RP11-196G11.1, OR10K2, ZNF317P1, RP11-281O15.5, HNRNPABP1, APOBEC1, ENSAP3, SPMAP2, CTD-2553L13.7, LPXN, B9D1, AC004006.2, HBBP1,
RP11-104G3.7, TRAV22, TNFSF9, RP11-209A2.1, EIF4A1P9, RPL5P33, DBP, DNAJB12, CTD-3105H18.14, BPIFA3, HMGN1P14, RP11-1084J3.1, CDHR2, C11orf86, RP4-595K12.1, CNN3P1, RP11-434H6.2, ANKRD37, RP11-807E13.3, SI, RP13-88F20.1, CTD-3222D19.2, BX842568.4, PEX39, RP11-440G2.2,
TRIM80P, AC005534.6, GPR15LG, LDHAL6DP, RPL26P20, RPL7P59, SOX3, CSKMT, RP5-837I24.5, PRAC2, H3C8, H2BC8, IL32, EEF1A1P2, PPM1N, RP11-346C16.2, RP11-701H24.9, SMR3B, ABCB5, RPSAP75, AC116050.1, SP3P, TSPAN16, GBP1P1, RP1-319M7.2,
RBMX, SPMAP2L, RP11-466F5.4, RP11-281J9.1, RP11-267M23.6, AC079922.2, CD300C, UST, AC002553.4, MALRD1, NLRP14, H4C16, ARHGEF40, TMEM86A, RPS3AP33, RP11-20I23.3, WDR74, FABP6, RP4-791C19.1, RP11-114H24.4, NEK8, KLF2P2, CCNB3, DNAJA1P4, CMB9-22P13.1,
OR13D1, NTMT2, MTATP6P19, GP5, H2BC6, DDX39B, CDHR5, CLRN3, KB-1592A4.16, SEMA4A, SLC9B1, TNFSF13B, HNRNPA1P9, KB-1589B1.4, GPR84, HSPE1P8, IP6K2, AC004870.5, TOR2A, RP11-416A17.1, H2BC21, NDUFS7, GDI2P2, RP11-1082L8.1, SNHG33,
CATSPER4, UBAP2, C12orf57, ATP5F1AP7, CTD-2370N5.3, AC073055.2, CEACAM6, NOP58, MAGEC3, PLA2G1B, BRD2, GPR35, TTC33, C6orf52, TLX2, ATP5MC1P4, KRT8P26, GLULP5, RP11-493G17.4, POM121L6P, PPIAP14, TAFA2, AGTR2, RPL21P5, USF1,
SUN3, DNAJB5P1, CTC-454I21.3, RPS3AP12, HELZ2, AC004980.7, BLTP3A, LRRC31, NIFKP4, GBA3, RFESD, CXCR3, TRO, OXSM, SAXO1, H4C11, RP11-295B17.6, PMS2P7, PRTN3, FAHD2P1, EIF4A2, LNP1, NANOS3, RP11-43P5.1, SACK1E,
H2BC7, ID2, CTD-3105H18.16, AC091493.1, ALDOB, LINC03042, RP11-578F21.6, CTD-2207O23.12, HNRNPDLP4, IMMP1LP1, CATIP, BOLA1, VCX3B, ZNRD2, RP11-561N12.5, LRRC26, RRH, MFSD8, BIN3, RP11-446E24.4, EIF5A2P1, H4C2, CDKL1, HES1, C19orf38
